Gene list: regulation of cell growth
Species: Homo sapiens
Database: Harmonizome dataset GO Biological Process Annotations 2025
Description: Any process that modulates the frequency, rate, extent or direction of cell growth. (Gene Ontology, GO_0001558)
Link: http://amigo.geneontology.org/amigo/term/GO:0001558
Set type: biological process
Association: gene-biological process associations from curated gene annotations
Measurement: association by literature curation

Genes (223):
CREB3L4 MTPN TFRC DCUN1D3 EIF4G1 ROS1 SLIT2 CISH EBAG9 WT1 RERG DCUN1D5 DCBLD2 TGFBR1 INO80 CXCL16 ING5 RBBP7 MMP14 CCDC85B ACVRL1 TMEM97 TP53TG5 BCL2 BMPR2
SGK1 PRR5 AGTR2 SLC44A4 LTBP4 SFRP2 MAGI1 SPHK1 GDF2 SUPV3L1 PRSS2 EXOSC2 CFH AKT1 MAPKAP1 NDRG3 GJA1 KIF14 IL2 EGLN2 BLTP1 ATAD3A SH3BP4 MINAR1 SGK3
NME6 VGLL4 CRK SERTAD2 EGFR ACVR1B PAPPA2 DERL2 EPHX2 BUB1B-PAK6 ACSL4 EXOSC9 RICTOR IL17RB CIB1 PPT1 NRG1 PTPRJ TSPYL2 AKAP6 ESR2 SESN2 IP6K2 SLC25A33 CCN3
PRPF38B NAIF1 EXOSC4 TAF9B SFRP1 INHBA TAOK2 HEMK2 CDKN1B BMP10 TCHP ING4 RPS6KA1 PTCH2 DNPH1 ZNF639 SLC48A1 SPAM1 MLST8 CCAR2 CEP43 H3-3B GNG4 ZC3H12D S100A8
NCBP1 MFSD2A OGFR JADE3 ST7L DDX49 NUBP2 LAMTOR1 PHB1 SMAD3 MYL2 SDCBP HPN MELTF YAP1 CSNK2A2 OSGIN1 JADE1 MT3 HSPA1B PSMD10 SOCS2 ENO1 NPR1 SERTAD3
PSRC1 TMEM196 DACT3 SCGB3A1 SMARCA4 H3-5 PABIR1 JADE2 HYAL2 BRAT1 MAD2L2 WFDC1 CDPF1 ITCH FBP1 CSNK2A3 KLHL22 FRZB MTOR PRDM11 CDKN2D ERBB2 CDA ADAM10 SPHK2
NPPB RASGRP2 ING1 KAT7 ARMC12 RPS6KA3 RTN4 HDGFL2 CRLF3 TGFB1 ADAM15 AGXT CYP27B1 BCL6 EIF4G2 SPOCK1 TRIM32 CEACAM1 SMARCA2 HSPA1A CHPT1 RAB33B INS LAMTOR2 HNF1A
SLIT3 MSX1 EI24 URI1 NRG3 BTG1 S100A9 TNNC1 CDK11A FXN ARHGEF11 CDKN2C CDKN2A CAPRIN2 PRKCQ ENPP1 XBP1 SOX17 BST2 MEAF6 LGI1 FAM107A SIPA1 DCSTAMP OSGIN2
ADAM17 DNAJB2 PPP1R9B CAMK2D TGFB2 PAK4 AGTR1 RB1 CDK11B MUC12 BCAR1 STK11 DDX3X CGRRF1 BRCA1 RPTOR SMAD4 RACK1 CDKN2AIP PML TP53 CDC42 TEAD1
